GO term: transport vesicle membrane
Species: Xenopus laevis
Database: Gene Ontology annotations
Description: The lipid bilayer surrounding a transport vesicle.
Identifier: GO:0030658
Synonyms: constitutive secretory pathway transport vesicle membrane
Parent terms: is a cytoplasmic vesicle membrane; is a bounding membrane of organelle; part of transport vesicle
Child terms with annotated genes: ER to Golgi transport vesicle membrane (28); trans-Golgi network transport vesicle membrane (18); exocytic vesicle membrane (48)
Aspect: cellular component
Evidence codes: IEA electronic annotation

Genes annotated directly: located in, IEA (40):
- cpe.L (carboxypeptidase E L homeolog)
- rph3al.S (rabphilin 3A like (without C2 domains) S homeolog)
- sytl4.S (synaptotagmin like 4 S homeolog)
- vamp7.S (vesicle associated membrane protein 7 S homeolog)
- itpr1.S (inositol 1,4,5-trisphosphate receptor type 1 S homeolog)
- slc30a5.S (solute carrier family 30 (zinc transporter), member 5 S homeolog)
- ece2.L (endothelin converting enzyme 2 L homeolog)
- sntb2.S (syntrophin, beta 2 (dystrophin-associated protein A1, 59kDa, basic component 2) S homeolog)
- vamp7.L (vesicle associated membrane protein 7 L homeolog)
- syt3.S (synaptotagmin 3 S homeolog)
- itpr1.L (inositol 1,4,5-trisphosphate receptor type 1 L homeolog)
- ptprn.L (protein tyrosine phosphatase receptor type N L homeolog)
- slc17a5.S (solute carrier family 17 member 5 S homeolog)
- scg3.S (secretogranin III S homeolog)
- slc30a5.L (solute carrier family 30 (zinc transporter), member 5 L homeolog)
- slc17a5.L (solute carrier family 17 member 5 L homeolog)
- scg3.L (secretogranin III L homeolog)
- spred2.L (sprouty related, EVH1 domain containing 2 L homeolog)
- sorl1.L (sortilin-related receptor, L(DLR class) A repeats containing L homeolog)
- kif1b.L (kinesin family member 1B L homeolog)
- spred2.S (sprouty related, EVH1 domain containing 2 S homeolog)
- kif1a.L (kinesin family member 1A L homeolog)
- tmem30a.L (transmembrane protein 30A L homeolog)
- ptprn.S (protein tyrosine phosphatase receptor type N S homeolog)
- rab11fip5.L (RAB11 family interacting protein 5 (class 1) L homeolog)
- pam.S (peptidylglycine alpha-amidating monooxygenase S homeolog)
- syt6.S (synaptotagmin 6 S homeolog)
- sytl4.L (synaptotagmin like 4 L homeolog)
- cpe.S (carboxypeptidase E S homeolog)
- cpn1.S (carboxypeptidase N subunit 1 S homeolog)
- slc30a8.L (solute carrier family 30 (zinc transporter), member 8 L homeolog)
- kif1a.S (kinesin family member 1A S homeolog)
- syt9.L (synaptotagmin 9 L homeolog)
- slc30a8.S (solute carrier family 30 (zinc transporter), member 8 S homeolog)
- pam.L (peptidylglycine alpha-amidating monooxygenase L homeolog)
- ece2.S (endothelin converting enzyme 2 S homeolog)
- sntb2.L (syntrophin, beta 2 (dystrophin-associated protein A1, 59kDa, basic component 2) L homeolog)
- syt3.L (synaptotagmin 3 L homeolog)
- ptprn2.S (protein tyrosine phosphatase receptor type N2 S homeolog)
- rph3al.L (rabphilin 3A like (without C2 domains) L homeolog)

Further genes annotated to more specific terms (90):
atp6ap2.L slc30a3.L syt1.S syt7.L ap1s3.L sv2a.S clta.S slc17a7.L sec24a.L cltc.S pdcd6.L atp6v0c.S ap1s1.S dtnbp1.L slc17a8.S sec24a.S sec23a.L sec31b.L ap1g2.L amph.L ap1s1.L rph3a.S cltb.S ap1g1.L slc17a7.S
ap1s2.S cltb.L dnm1l.L atp6v0a1.L srebf2.L ap1s2.L snapin.S atp6v0a1.S sec24d.L sec24c.S slc17a6.S sec24b.S snapin.L atp6ap2.S cltcl1.L atp6v0c.L ap1s3.S sv2a.L dtnbp1.S tmed7.L pef1.L sv2b.L ptprd.L klhl12.L tmed7.S
syt12.S scap.S vma21.L svop.L tmem163.L scamp5.2.S cltcl1.S bcl2l1.S ap1g2.S sec31b.S vamp2.L srebf2.S slc17a8.L scamp5.2.L sv2c.S sec24b.L stx1a.L rassf10.S sec24d.S sv2c.L srebf1.L dnm1l.S ptprs.S atp6v1b2.L scap.L
lamp5.S sec23a.S sec24c.L ptprd.S cltc.L syt5.L atp6v1b2.S sec23b.L tmem163.S pef1.S clta.L srebf1.S syp.S sv2b.S syp.L
